Organism: Homo sapiens
Source: Enrichr library Rare Diseases GeneRIF Gene Lists
Set type: genes associated with a disease
Resource: https://www.ncbi.nlm.nih.gov/gene/about-generif

Genes (36):
HLA-DRB1, TNFSF13B, SLPI, NOD2, IL7, HLA-C, PDCD1, TNF, SPINK1, SLC5A5, AICDA, MMP2, MUC1, IFI16, CXCL13, LCN2, TXLNA, IL22RA1, MARCO, IL21, OSM, PROM1, IL22, MMP9, TNC,
CXCL12, IL18, HLA-B, HLA-A, IL7R, MUC2, CCL21, FOXP3, PLA2G3, HSPD1, IL17A

Gene list: Sialadenitis
